Organism: Caenorhabditis elegans
Source: Gene Ontology annotations
Aspect: molecular function
Evidence codes: IEA electronic annotation

Genes annotated directly (1):
- mcat-1: enables, IEA

GO term: [acyl-carrier-protein] S-malonyltransferase activity
Catalysis of the reaction: malonyl-CoA + [acyl-carrier protein] = CoA + malonyl-[acyl-carrier protein].
Identifier: GO:0004314
Synonyms: [acyl-carrier protein] S-malonyltransferase activity; ACP S-malonyltransferase activity
Parent terms: is a S-malonyltransferase activity
